Organism: Homo sapiens
Source: Gene Ontology annotations
Aspect: biological process
Evidence codes: IBA biological aspect of ancestor; IEA electronic annotation; ISS sequence or structural similarity

Genes annotated directly (7):
- CASP3 (caspase 3): involved in, IEA
- CASP7 (caspase 7): involved in, IEA
- CHUK (component of inhibitor of nuclear factor kappa B kinase complex): involved in, IEA
- MTLN (mitoregulin): involved in, ISS; IEA
- POPDC1 (popeye domain cAMP effector 1): involved in, IBA
- POPDC2 (popeye domain cAMP effector 2): involved in, IBA
- POPDC3 (popeye domain cAMP effector 3): involved in, IBA

Further genes annotated to more specific terms (150):
- TBX3 (T-box transcription factor 3)
- TTN (titin)
- ASB2 (ankyrin repeat and SOCS box containing 2)
- ADAMTS5 (ADAM metallopeptidase with thrombospondin type 1 motif 5)
- FHOD3 (formin homology 2 domain containing 3)
- CACYBP (calcyclin binding protein)
- DOCK1 (dedicator of cytokinesis 1)
- BMP2 (bone morphogenetic protein 2)
- IGF1 (insulin like growth factor 1)
- CALR (calreticulin)
- MYOM2 (myomesin 2)
- MYL9 (myosin light chain 9)
- TBX18 (T-box transcription factor 18)
- MYEF2 (myelin expression factor 2)
- MYOM3 (myomesin 3)
- ACTN2 (actinin alpha 2)
- MYMX (myomixer, myoblast fusion factor)
- MYBPH (myosin binding protein H)
- PTGFRN (prostaglandin F2 receptor inhibitor)
- PDGFRB (platelet derived growth factor receptor beta)
- FLNC (filamin C)
- ANKRD1 (ankyrin repeat domain 1)
- SDC1 (syndecan 1)
- MIR23A (microRNA 23a)
- CASQ1 (calsequestrin 1)
- CDK1 (cyclin dependent kinase 1)
- CCNB1 (cyclin B1)
- KLHL40 (kelch like family member 40)
- RYR1 (ryanodine receptor 1)
- KRT19 (keratin 19)
- MYBPC1 (myosin binding protein C1)
- LMOD2 (leiomodin 2)
- ALPK2 (alpha kinase 2)
- SORBS2 (sorbin and SH3 domain containing 2)
- FLII (FLII actin remodeling protein)
- SIK1 (salt inducible kinase 1)
- LMOD3 (leiomodin 3)
- AKAP13 (A-kinase anchoring protein 13)
- MESP1 (mesoderm posterior bHLH transcription factor 1)
- NRAP (nebulin related anchoring protein)
- PROX1 (prospero homeobox 1)
- SHOX2 (SHOX homeobox 2)
- CSRP3 (cysteine and glycine rich protein 3)
- VEGFA (vascular endothelial growth factor A)
- ADAMTS15 (ADAM metallopeptidase with thrombospondin type 1 motif 15)
- TBX5 (T-box transcription factor 5)
- SKI (SKI proto-oncogene)
- CAPN3 (calpain 3)
- SELENON (selenoprotein N)
- MYBPC3 (myosin binding protein C3)
- SIRT6 (sirtuin 6)
- TMEM182 (transmembrane protein 182)
- ACTC1 (actin alpha cardiac muscle 1)
- MEIS1 (Meis homeobox 1)
- CAV2 (caveolin 2)
- IRX3 (iroquois homeobox 3)
- KDM6B (lysine demethylase 6B)
- MIR195 (microRNA 195)
- SORT1 (sortilin 1)
- ISL1 (ISL LIM homeobox 1)
- TMOD3 (tropomodulin 3)
- LRRC10 (leucine rich repeat containing 10)
- CSRP2 (cysteine and glycine rich protein 2)
- FER1L5 (fer-1 like family member 5)
- PRICKLE1 (prickle planar cell polarity protein 1)
- ALPK3 (alpha kinase 3)
- CNTNAP1 (contactin associated protein 1)
- MIR199A1 (microRNA 199a-1)
- BMP10 (bone morphogenetic protein 10)
- MYL2 (myosin light chain 2)
- AVPR1A (arginine vasopressin receptor 1A)
- COL6A1 (collagen type VI alpha 1 chain)
- MYOM1 (myomesin 1)
- CD81 (CD81 molecule)
- PGM5 (phosphoglucomutase 5)
- MYMK (myomaker, myoblast fusion factor)
- WNT3A (Wnt family member 3A)
- GREM1 (gremlin 1, DAN family BMP antagonist)
- MYPN (myopalladin)
- MYH6 (myosin heavy chain 6)
- OBSCN (obscurin, cytoskeletal calmodulin and titin-interacting RhoGEF)
- OBSL1 (obscurin like cytoskeletal adaptor 1)
- GATA4 (GATA binding protein 4)
- TNNT3 (troponin T3, fast skeletal type)
- MEF2C (myocyte enhancer factor 2C)
- CARMN (cardiac mesoderm enhancer-associated non-coding RNA)
- HEY2 (hes related family bHLH transcription factor with YRPW motif 2)
- KLHL41 (kelch like family member 41)
- CD9 (CD9 molecule)
- NEB (nebulin)
- ERVFRD-1 (endogenous retrovirus group FRD member 1, envelope)
- CACNA1H (calcium voltage-gated channel subunit alpha1 H)
- MYOZ1 (myozenin 1)
- NKX2-6 (NK2 homeobox 6)
- SLC8A1 (solute carrier family 8 member A1)
- ADPRHL1 (ADP-ribosylhydrolase like 1)
- PPP3CA (protein phosphatase 3 catalytic subunit alpha)
- NKX2-5 (NK2 homeobox 5)
- CASQ2 (calsequestrin 2)
- TNNT1 (troponin T1, slow skeletal type)
- TMOD4 (tropomodulin 4)
- NOS1 (nitric oxide synthase 1)
- NPPA (natriuretic peptide A)
- SIX4 (SIX homeobox 4)
- CSRP1 (cysteine and glycine rich protein 1)
- ITGB1 (integrin subunit beta 1)
- TMOD1 (tropomodulin 1)
- SYNPO2L (synaptopodin 2 like)
- CFLAR (CASP8 and FADD like apoptosis regulator)
- MYBPC2 (myosin binding protein C2)
- NPHS1 (NPHS1 adhesion molecule, nephrin)
- MYORG (myogenesis regulating glycosidase)
- NEURL2 (neuralized E3 ubiquitin protein ligase 2)
- PPP3CB (protein phosphatase 3 catalytic subunit beta)
- ADAM12 (ADAM metallopeptidase domain 12)
- MYOZ2 (myozenin 2)
- ERVW-1 (endogenous retrovirus group W member 1, envelope)
- ADGRB3 (adhesion G protein-coupled receptor B3)
- BMP4 (bone morphogenetic protein 4)
- MIR24-1 (microRNA 24-1)
- KRT8 (keratin 8)
- MYOCD (myocardin)
- ACTA1 (actin alpha 1, skeletal muscle)
- TPM1 (tropomyosin 1)
- ACVR1 (activin A receptor type 1)
- MYOD1 (myogenic differentiation 1)
- PDGFRA (platelet derived growth factor receptor alpha)
- PLEC (plectin)
- TCAP (titin-cap)
- MAML1 (mastermind like transcriptional coactivator 1)
- WT1 (WT1 transcription factor)
- MYOZ3 (myozenin 3)
- MYLK3 (myosin light chain kinase 3)
- PDLIM5 (PDZ and LIM domain 5)
- MYH11 (myosin heavy chain 11)
- MIR19B1 (microRNA 19b-1)
- BMPR1A (bone morphogenetic protein receptor type 1A)
- KCNH1 (potassium voltage-gated channel subfamily H member 1)
- FHL2 (four and a half LIM domains 2)
- WDR1 (WD repeat domain 1)
- CBY1 (chibby 1, beta catenin antagonist)
- DOCK2 (dedicator of cytokinesis 2)
- TMOD2 (tropomodulin 2)
- LMOD1 (leiomodin 1)
- NRG1 (neuregulin 1)
- MYH3 (myosin heavy chain 3)
- TNNT2 (troponin T2, cardiac type)
- NEBL (nebulette)
- DOCK5 (dedicator of cytokinesis 5)
- CXADR (CXADR cell adhesion molecule)

GO term: striated muscle cell differentiation
The process in which a relatively unspecialized cell acquires specialized features of a striated muscle cell; striated muscle fibers are divided by transverse bands into striations, and cardiac and voluntary muscle are types of striated muscle.
Identifier: GO:0051146
Parent terms: is a muscle cell differentiation
Child terms with annotated genes: myotube differentiation (41); striated muscle cell development (107); cardiac muscle cell differentiation (70)
